RSL1D1 (Homo sapiens): relations recorded in curated interaction databases

RSL1D1 interacts with AATF (BioGRID) [PMID 31363146]; AATK (IntAct/BioGRID) [PMID 35384245]; ABT1 (BioGRID) [PMID 33961781]; ACE2 (BioGRID) [PMID 36057605]; ADARB1 (IntAct/BioGRID) [PMID 33961781, 35914814]; ADH6 (IntAct/BioGRID) [PMID 21988832]; AGO1 (IntAct) [PMID 17932509]; AKT1 (IntAct/BioGRID) [PMID 31980649]; ANLN (BioGRID) [PMID 31586073]; APAF1 (IntAct/BioGRID) [PMID 30021884]; APEX1 (BioGRID) [PMID 34079125]; APP (BioGRID) [PMID 21244100]; ARGLU1 (BioGRID) [PMID 35271311]; ARL4D (BioGRID) [PMID 35844135]; ATP1A1 (BioGRID) [PMID 35681168]; AURKB (BioGRID) [PMID 31586073]; BAP1 (BioGRID) [PMID 35446349]; BCLAF1 (BioGRID) [PMID 35831314]; BIRC3 (BioGRID) [PMID 30948266]; BMI1 (IntAct/BioGRID) [PMID 34316702]; BMS1 (BioGRID) [PMID 33961781]; BRCA1 (BioGRID) [PMID 25184681]; BRD4 (BioGRID) [PMID 31239290]; BRD7 (BioGRID) [PMID 30940648]; BRIX1 (BioGRID) [PMID 33961781].
RSL1D1 interacts with BTF3 (BioGRID) [PMID 33644029]; C8orf33 (BioGRID) [PMID 33961781]; CAB39 (IntAct/BioGRID) [PMID 23414517]; CAMK2A (IntAct/BioGRID) [PMID 31980649]; CAND1 (IntAct/BioGRID) [PMID 21145461]; CAST (IntAct/BioGRID) [PMID 30021884]; CBX8 (IntAct/BioGRID) [PMID 26496610]; CCDC137 (BioGRID) [PMID 33961781]; CCDC54 (IntAct/BioGRID) [PMID 30021884]; CCDC86 (BioGRID) [PMID 33961781]; CCDC91 (IntAct/BioGRID) [PMID 30021884]; CCDC97 (BioGRID) [PMID 35271311]; CCNF (BioGRID) [PMID 36114006]; CDC42 (BioGRID) [PMID 31871319]; CDH1 (BioGRID) [PMID 25468996]; CDR2L (IntAct/BioGRID) [PMID 30021884]; CENPV (BioGRID) [PMID 33961781]; CFAP44 (IntAct/BioGRID) [PMID 30021884]; CFTR (IntAct) [PMID 36012204]; CHCHD1 (BioGRID) [PMID 32877691]; CHD3 (BioGRID) [PMID 28977666]; CHD4 (BioGRID) [PMID 28977666, 32744500]; CHERP (BioGRID) [PMID 35271311]; CHL1 (IntAct/BioGRID) [PMID 30021884]; CHMP4B (BioGRID) [PMID 31586073].
RSL1D1 interacts with CHMP4C (BioGRID) [PMID 31586073]; CIT (BioGRID) [PMID 31586073]; CMSS1 (BioGRID) [PMID 33961781]; CNBP (IntAct/BioGRID) [PMID 17353931, 33961781]; COIL (BioGRID) [PMID 34079125]; COPS5 (IntAct/BioGRID) [PMID 21145461]; COQ2 (IntAct/BioGRID) [PMID 29128334]; CREBL2 (IntAct/BioGRID) [PMID 30021884]; CSNK2A1 (IntAct/BioGRID) [PMID 22113938]; CUEDC1 (BioGRID) [PMID 33961781]; CUL1 (IntAct/BioGRID) [PMID 21145461]; CUL3 (IntAct/BioGRID) [PMID 21145461, 35563538]; CUL7 (BioGRID) [PMID 24711643]; CWF19L2 (BioGRID) [PMID 35271311]; CYLC2 (IntAct/BioGRID) [PMID 30021884]; DAXX (IntAct/BioGRID) [PMID 30021884, 33961781]; DCAF13 (BioGRID) [PMID 29499938]; DCAF4 (BioGRID) [PMID 37689310]; DDRGK1 (BioGRID) [PMID 32807901]; DDX18 (BioGRID) [PMID 24981860, 33961781]; DDX21 (BioGRID) [PMID 22939629, 33961781, 35271311]; DDX23 (BioGRID) [PMID 34079125]; DDX24 (BioGRID) [PMID 33961781]; DDX31 (BioGRID) [PMID 33961781]; DDX52 (BioGRID) [PMID 26344197].
RSL1D1 interacts with DHX57 (BioGRID) [PMID 33961781]; DHX8 (BioGRID) [PMID 26186194]; DKC1 (BioGRID) [PMID 33961781]; DLD (IntAct/BioGRID) [PMID 29128334]; DNAH3 (IntAct/BioGRID) [PMID 30021884]; DNAJC2 (BioGRID) [PMID 33957083]; DNAJC9 (BioGRID) [PMID 33957083]; DOT1L (BioGRID) [PMID 35850772]; DPP4 (BioGRID) [PMID 34709727]; DPPA4 (BioGRID) [PMID 26687479]; DST (IntAct/BioGRID) [PMID 30021884]; EBNA1BP2 (BioGRID) [PMID 33961781]; ECT2 (BioGRID) [PMID 31586073]; EED (BioGRID) [PMID 24457600]; EFTUD2 (BioGRID) [PMID 28515276]; ELAVL2 (BioGRID) [PMID 33961781]; ELF3 (IntAct/BioGRID) [PMID 35140242]; EMC1 (BioGRID) [PMID 27342126]; EMC2 (BioGRID) [PMID 27342126]; ESR1 (IntAct/BioGRID) [PMID 21182205]; ETV4 (IntAct/BioGRID) [PMID 35140242]; FANCD2 (BioGRID) [PMID 31180492]; FBL (BioGRID) [PMID 22939629, 34079125]; FBXO32 (BioGRID) [PMID 33462405]; FBXW7 (BioGRID) [PMID 33658012].
RSL1D1 interacts with FGB (IntAct/BioGRID) [PMID 30021884]; FN1 (BioGRID) [PMID 19738201]; FOS (IntAct/BioGRID) [PMID 35140242]; FSCN1 (BioGRID) [PMID 31298480]; FTSJ3 (BioGRID) [PMID 33961781]; FXR2 (BioGRID) [PMID 29395067]; FZR1 (BioGRID) [PMID 33306668]; G3BP1 (BioGRID) [PMID 26777405]; G3BP2 (BioGRID) [PMID 35271311]; GABARAP (IntAct) [PMID 20562859]; GABARAPL1 (IntAct) [PMID 20562859]; GABARAPL2 (IntAct) [PMID 20562859]; GATA3 (IntAct/BioGRID) [PMID 35140242]; GLDC (BioGRID) [PMID 34244482]; GLI4 (BioGRID) [PMID 33961781]; GLYR1 (BioGRID) [PMID 33961781]; GNL2 (BioGRID) [PMID 24981860, 33961781]; GPATCH4 (BioGRID) [PMID 33961781]; GRB7 (IntAct/BioGRID) [PMID 31980649]; GRSF1 (BioGRID) [PMID 29395067, 32877691]; GRWD1 (BioGRID) [PMID 29991511]; GZF1 (BioGRID) [PMID 33961781]; H1-1 (BioGRID) [PMID 26186194, 33961781]; H1-10 (BioGRID) [PMID 26344197]; H1-2 (BioGRID) [PMID 33961781].
RSL1D1 interacts with H1-3 (BioGRID) [PMID 33961781]; H1-4 (BioGRID) [PMID 33961781]; H1-5 (BioGRID) [PMID 33961781]; H1-6 (BioGRID) [PMID 33961781]; H1-8 (BioGRID) [PMID 33961781]; H2AB2 (BioGRID) [PMID 33961781]; H2AB3 (BioGRID) [PMID 33961781]; H2AC20 (BioGRID) [PMID 33961781]; H2BC9 (IntAct/BioGRID) [PMID 30021884]; H3C1 (IntAct/BioGRID) [PMID 29568061]; H3C10 (IntAct/BioGRID) [PMID 29568061]; H3C11 (IntAct/BioGRID) [PMID 29568061]; H3C12 (IntAct/BioGRID) [PMID 29568061]; H3C2 (IntAct/BioGRID) [PMID 29568061]; H3C3 (IntAct/BioGRID) [PMID 29568061]; H3C4 (IntAct/BioGRID) [PMID 29568061]; H3C6 (IntAct/BioGRID) [PMID 29568061]; H3C7 (IntAct/BioGRID) [PMID 29568061]; H3C8 (IntAct/BioGRID) [PMID 29568061]; H4C1 (BioGRID) [PMID 30804502]; H4C11 (BioGRID) [PMID 30804502]; H4C12 (BioGRID) [PMID 30804502]; H4C13 (BioGRID) [PMID 30804502]; H4C14 (BioGRID) [PMID 30804502]; H4C15 (BioGRID) [PMID 30804502].
RSL1D1 interacts with H4C16 (BioGRID) [PMID 30804502]; H4C2 (BioGRID) [PMID 30804502]; H4C3 (BioGRID) [PMID 30804502]; H4C4 (BioGRID) [PMID 30804502]; H4C5 (BioGRID) [PMID 30804502]; H4C6 (BioGRID) [PMID 30804502]; H4C8 (BioGRID) [PMID 30804502]; H4C9 (BioGRID) [PMID 30804502]; HBP1 (BioGRID) [PMID 29911972]; HDAC6 (BioGRID) [PMID 35676659]; HDGF (IntAct/BioGRID) [PMID 21907836]; HMGB1 (IntAct/BioGRID) [PMID 29721183]; HNRNPU (IntAct/BioGRID) [PMID 22939629, 26496610]; HP1BP3 (BioGRID) [PMID 22939629, 33961781]; HSPA1A (BioGRID) [PMID 32687490]; HSPA1B (BioGRID) [PMID 32687490]; HSPA7 (BioGRID) [PMID 32687490]; HSPA8 (BioGRID) [PMID 32687490]; IFI16 (IntAct/BioGRID) [PMID 25665578, 31665637]; IL7R (BioGRID) [PMID 23151878]; ILF3 (BioGRID) [PMID 29395067, 33961781]; IMP4 (BioGRID) [PMID 33961781]; INO80B (BioGRID) [PMID 28561026]; ISG15 (BioGRID) [PMID 33024031]; ITGA4 (BioGRID) [PMID 22623428].
RSL1D1 interacts with JUN (IntAct) [PMID 25609649]; KIF14 (BioGRID) [PMID 31586073]; KIF20A (BioGRID) [PMID 31586073]; KIF23 (BioGRID) [PMID 31586073]; KLF12 (IntAct/BioGRID) [PMID 35140242]; KLF15 (IntAct/BioGRID) [PMID 35140242]; KLF16 (IntAct/BioGRID) [PMID 35140242]; KLF4 (IntAct/BioGRID) [PMID 35140242]; KMT5A (IntAct/BioGRID) [PMID 24981860]; KNOP1 (BioGRID) [PMID 33961781]; KPNA3 (BioGRID) [PMID 35271311]; KPNB1 (BioGRID) [PMID 35271311]; KRR1 (BioGRID) [PMID 33961781]; LARP1B (BioGRID) [PMID 33961781]; LARP7 (BioGRID) [PMID 26725010, 29845934, 33961781]; LATS1 (BioGRID) [PMID 35941108]; LECT2 (IntAct/BioGRID) [PMID 30021884]; LGALS9 (BioGRID) [PMID 31995728]; LIN28A (IntAct/BioGRID) [PMID 33961781, 34816099]; LIN28B (BioGRID) [PMID 33961781]; LLPH (BioGRID) [PMID 33961781]; LMNA (BioGRID) [PMID 25948554]; LMNB1 (BioGRID) [PMID 35271311]; LRRC59 (IntAct/BioGRID) [PMID 30021884, 32788342]; LYAR (IntAct/BioGRID) [PMID 17353931, 33961781].
RSL1D1 interacts with MAFB (BioGRID) [PMID 31822558]; MAGEB2 (BioGRID) [PMID 33961781]; MAK16 (BioGRID) [PMID 33961781]; MAP3K14 (IntAct) [PMID 14743216]; MAPK6 (IntAct/BioGRID) [PMID 26972000]; MATR3 (BioGRID) [PMID 29511296]; MDM2 (BioGRID) [PMID 27811966, 34362424]; MED19 (IntAct) [PMID 15175163]; MED4 (IntAct/BioGRID) [PMID 25281560]; MEN1 (BioGRID) [PMID 35850772]; MEPCE (BioGRID) [PMID 29845934]; METAP1 (BioGRID) [PMID 33961781]; METTL14 (IntAct/BioGRID) [PMID 29507755]; MKI67 (IntAct/BioGRID) [PMID 26949251]; MKRN1 (BioGRID) [PMID 33961781]; MNDA (IntAct/BioGRID) [PMID 25665578]; MOV10 (BioGRID) [PMID 33961781]; MPHOSPH10 (BioGRID) [PMID 33961781]; MRGBP (IntAct/BioGRID) [PMID 12963728]; MRRF (BioGRID) [PMID 32877691]; MST1R (IntAct/BioGRID) [PMID 35384245]; MTDH (IntAct/BioGRID) [PMID 34591612]; MTERF3 (BioGRID) [PMID 32877691]; MTF1 (BioGRID) [PMID 28416769]; MYBBP1A (BioGRID) [PMID 22939629, 33961781].
RSL1D1 interacts with MYC (BioGRID) [PMID 29467282, 30415952, 35013218, 36424410]; MYCN (BioGRID) [PMID 35013218]; NAA40 (BioGRID) [PMID 33916271]; NCBP3 (IntAct) [PMID 26382858]; NCL (BioGRID) [PMID 27049334]; NCSTN (BioGRID) [PMID 22939629]; NEIL1 (BioGRID) [PMID 33961781]; NFX1 (BioGRID) [PMID 31059266]; NGRN (BioGRID) [PMID 33961781]; NIFK (BioGRID) [PMID 26186194, 33961781, 34079125]; NIP7 (BioGRID) [PMID 33961781]; NKTR (IntAct/BioGRID) [PMID 30021884]; NLE1 (BioGRID) [PMID 37689310]; NMNAT1 (BioGRID) [PMID 33961781]; NOC4L (BioGRID) [PMID 33961781]; NOL12 (BioGRID) [PMID 33961781]; NOLC1 (BioGRID) [PMID 22939629]; NOP14 (BioGRID) [PMID 33961781]; NOP16 (BioGRID) [PMID 33961781]; NOP2 (BioGRID) [PMID 22939629]; NOP53 (BioGRID) [PMID 33961781]; NOP56 (IntAct/BioGRID) [PMID 22939629, 26496610, 34079125]; NOP58 (BioGRID) [PMID 22939629]; NOP9 (BioGRID) [PMID 33961781]; NPM1 (IntAct/BioGRID) [PMID 26186194, 26496610, 30532072, 33961781].
RSL1D1 interacts with NPM3 (BioGRID) [PMID 33961781]; NR2C2 (BioGRID) [PMID 30463901]; NSA2 (BioGRID) [PMID 33961781]; NSD1 (BioGRID) [PMID 33961781]; NSD2 (BioGRID) [PMID 33961781]; NTRK1 (BioGRID) [PMID 25921289]; NUDCD2 (BioGRID) [PMID 32665550]; NUP43 (BioGRID) [PMID 37689310]; NUPR1 (BioGRID) [PMID 32780723]; NXF1 (IntAct/BioGRID) [PMID 30021884]; OBSL1 (BioGRID) [PMID 24711643]; OPTN (BioGRID) [PMID 33545068]; PAGE4 (BioGRID) [PMID 32698014]; PARP1 (BioGRID) [PMID 35013556]; PHF3 (IntAct/BioGRID) [PMID 30021884]; PLEKHA4 (BioGRID) [PMID 31091453]; PLEKHD1 (IntAct/BioGRID) [PMID 30021884]; PLS1 (IntAct/BioGRID) [PMID 30021884]; PML (BioGRID) [PMID 30532072]; POLR1G (BioGRID) [PMID 34079125]; POLR3C (BioGRID) [PMID 22939629]; POLR3F (BioGRID) [PMID 22939629]; POU5F1 (BioGRID) [PMID 26687479]; PPAN (BioGRID) [PMID 24981860]; PPARG (BioGRID) [PMID 30699358].
RSL1D1 interacts with PPP1CC (BioGRID) [PMID 30344098]; PRC1 (BioGRID) [PMID 31586073]; PRDM15 (BioGRID) [PMID 33961781]; PRKCI (IntAct/BioGRID) [PMID 31980649]; PRKN (BioGRID) [PMID 35256949, 35509820]; PRKRA (BioGRID) [PMID 33961781]; PRR11 (BioGRID) [PMID 33961781]; PRR3 (BioGRID) [PMID 33961781]; PSPC1 (BioGRID) [PMID 35271311]; PTBP3 (BioGRID) [PMID 33961781]; PTEN (BioGRID) [PMID 31685992]; PUM3 (IntAct/BioGRID) [PMID 28514442, 33961781]; PURA (BioGRID) [PMID 33961781]; PURB (BioGRID) [PMID 33961781]; PYHIN1 (IntAct/BioGRID) [PMID 25665578]; RAC3 (BioGRID) [PMID 31871319]; RAD18 (BioGRID) [PMID 27377895]; RAF1 (BioGRID) [PMID 36244648]; RALY (BioGRID) [PMID 24981860]; RARA (BioGRID) [PMID 26186194, 26496610, 30532072, 33961781]; RBM14 (BioGRID) [PMID 22939629]; RBM17 (BioGRID) [PMID 35271311]; RBM19 (BioGRID) [PMID 33961781]; RBM28 (IntAct/BioGRID) [PMID 30021884, 33961781]; RBM34 (BioGRID) [PMID 33961781].
RSL1D1 interacts with RBM39 (BioGRID) [PMID 28302793]; RBM4 (IntAct/BioGRID) [PMID 28514442, 33961781]; RC3H1 (BioGRID) [PMID 30209976]; RC3H2 (BioGRID) [PMID 30209976]; RECQL4 (BioGRID) [PMID 29229926]; REXO4 (BioGRID) [PMID 33961781]; RHOA (BioGRID) [PMID 31871319]; RHOB (BioGRID) [PMID 31871319]; RHOBTB2 (BioGRID) [PMID 31871319]; RHOC (BioGRID) [PMID 31871319]; RHOJ (BioGRID) [PMID 31871319]; RHOQ (BioGRID) [PMID 31871319]; RIOK1 (BioGRID) [PMID 21081503]; RNF113A (BioGRID) [PMID 35819319]; RNF151 (BioGRID) [PMID 33961781]; RNF2 (IntAct/BioGRID) [PMID 24457600, 26496610]; RPF1 (BioGRID) [PMID 33961781]; RPF2 (BioGRID) [PMID 33961781]; RPL11 (BioGRID) [PMID 33961781]; RPL13 (BioGRID) [PMID 33961781]; RPL13A (BioGRID) [PMID 33961781]; RPL17 (BioGRID) [PMID 33961781]; RPL18 (BioGRID) [PMID 33961781]; RPL18A (BioGRID) [PMID 33961781]; RPL19 (BioGRID) [PMID 22939629, 33961781].
RSL1D1 interacts with RPL23AP32 (BioGRID) [PMID 33961781]; RPL26 (BioGRID) [PMID 33961781]; RPL26L1 (BioGRID) [PMID 33961781]; RPL28 (BioGRID) [PMID 33961781]; RPL3 (BioGRID) [PMID 33961781]; RPL30 (BioGRID) [PMID 33961781]; RPL31 (BioGRID) [PMID 34079125]; RPL32 (BioGRID) [PMID 33961781]; RPL35 (BioGRID) [PMID 24981860, 33961781]; RPL36 (BioGRID) [PMID 33961781]; RPL4 (BioGRID) [PMID 22939629, 33961781]; RPL5 (BioGRID) [PMID 35271311]; RPL6 (BioGRID) [PMID 33961781]; RPL7A (IntAct/BioGRID) [PMID 24981860, 30021884, 33961781]; RPL7L1 (BioGRID) [PMID 33961781]; RPL8 (BioGRID) [PMID 33961781]; RPLP0 (BioGRID) [PMID 33961781]; RPS10 (BioGRID) [PMID 33961781]; RPS11 (BioGRID) [PMID 26344197]; RPS13 (BioGRID) [PMID 22939629, 33961781]; RPS14 (BioGRID) [PMID 33961781]; RPS15 (BioGRID) [PMID 33961781]; RPS16 (BioGRID) [PMID 33961781, 35271311]; RPS19 (BioGRID) [PMID 33961781]; RPS2 (BioGRID) [PMID 33961781].
RSL1D1 interacts with RPS24 (BioGRID) [PMID 34079125]; RPS26P11 (BioGRID) [PMID 33961781]; RPS27A (BioGRID) [PMID 33961781]; RPS3 (BioGRID) [PMID 33961781]; RPS3A (BioGRID) [PMID 33961781]; RPS5 (BioGRID) [PMID 33961781]; RPS6 (IntAct/BioGRID) [PMID 29568061, 33961781, 34079125]; RPS7 (BioGRID) [PMID 22939629]; RPS8 (BioGRID) [PMID 33961781]; RPS9 (BioGRID) [PMID 33961781]; RPSA (BioGRID) [PMID 33961781]; RPSA2 (BioGRID) [PMID 33961781]; RRP12 (BioGRID) [PMID 26344197, 33961781]; RRP1B (IntAct/BioGRID) [PMID 19710015, 20926688]; RRP8 (BioGRID) [PMID 33961781]; RRS1 (BioGRID) [PMID 22939629, 33961781]; RSRC1 (BioGRID) [PMID 35271311]; RYBP (IntAct) [PMID 34316702]; S100A9 (IntAct) [PMID 28152021]; SCARB2 (IntAct/BioGRID) [PMID 30833792]; SF3B1 (BioGRID) [PMID 33961781]; SF3B2 (BioGRID) [PMID 33961781]; SIRT6 (BioGRID) [PMID 34244565]; SIRT7 (BioGRID) [PMID 22586326]; SMARCA2 (IntAct/BioGRID) [PMID 30021884].
RSL1D1 interacts with SNCA (BioGRID) [PMID 36634849]; SNIP1 (BioGRID) [PMID 30404004]; SNRNP40 (BioGRID) [PMID 37689310]; SNRNP70 (BioGRID) [PMID 29802200]; SNU13 (BioGRID) [PMID 22939629]; SOX15 (IntAct/BioGRID) [PMID 35140242]; SOX2 (IntAct/BioGRID) [PMID 34732716, 35140242]; SRP9 (BioGRID) [PMID 35271311]; SRPK2 (BioGRID) [PMID 26167880, 33961781]; SRPK3 (IntAct/BioGRID) [PMID 23602568, 33961781]; SRSF12 (BioGRID) [PMID 33961781]; SRSF3 (BioGRID) [PMID 33961781]; SRSF4 (BioGRID) [PMID 33961781]; SRSF5 (BioGRID) [PMID 33961781, 35831314]; SRSF6 (BioGRID) [PMID 33961781, 35271311]; SSB (BioGRID) [PMID 33961781]; SSRP1 (BioGRID) [PMID 35271311]; STAU1 (BioGRID) [PMID 29395067, 33961781, 36232890]; STAU2 (BioGRID) [PMID 33961781]; STIM1 (IntAct/BioGRID) [PMID 30021884]; SUB1 (BioGRID) [PMID 35271311]; SUPT16H (BioGRID) [PMID 35271311]; SURF6 (BioGRID) [PMID 33961781]; SUZ12 (BioGRID) [PMID 24457600]; TAL1 (IntAct/BioGRID) [PMID 35140242].
RSL1D1 interacts with TGFBR2 (BioGRID) [PMID 28443643]; THAP3 (BioGRID) [PMID 33961781]; TIPARP (BioGRID) [PMID 35439318]; TOMM70 (IntAct) [PMID 36217030]; TP53 (BioGRID) [PMID 32807901, 34362424, 35597299]; TRIM11 (BioGRID) [PMID 34767673]; TRIM23 (BioGRID) [PMID 35844135]; TRIM25 (BioGRID) [PMID 29117863]; TRIM28 (BioGRID) [PMID 32068487]; TRIM31 (BioGRID) [PMID 34650049]; TRIM64 (BioGRID) [PMID 36229750]; TRIM67 (BioGRID) [PMID 36215168]; TTN (IntAct/BioGRID) [PMID 30021884]; U2SURP (BioGRID) [PMID 35271311]; UBE2O (BioGRID) [PMID 36273042]; UFL1 (BioGRID) [PMID 32807901]; UPF1 (BioGRID) [PMID 33961781]; USP25 (IntAct) [PMID 35914814]; USP7 (BioGRID) [PMID 36243803]; UTP11 (IntAct/BioGRID) [PMID 30021884]; UTP23 (BioGRID) [PMID 33961781]; UTP3 (BioGRID) [PMID 33961781]; VCAM1 (IntAct) [PMID 22623428]; VDAC1 (IntAct/BioGRID) [PMID 29128334]; WDR46 (BioGRID) [PMID 33961781].
RSL1D1 interacts with WDR5 (BioGRID) [PMID 33022573]; WDR75 (BioGRID) [PMID 33961781]; XPC (IntAct) [PMID 34591642]; YBX1 (IntAct/BioGRID) [PMID 23986595, 33961781]; YBX2 (BioGRID) [PMID 33961781]; YBX3 (BioGRID) [PMID 33961781]; YTHDC2 (BioGRID) [PMID 33961781]; YY1 (IntAct) [PMID 23531880]; ZBTB11 (BioGRID) [PMID 33961781]; ZBTB2 (BioGRID) [PMID 33301849]; ZBTB47 (BioGRID) [PMID 33961781]; ZC3H10 (BioGRID) [PMID 33961781]; ZC3H18 (BioGRID) [PMID 29298432]; ZC3H3 (BioGRID) [PMID 26186194, 33961781]; ZC3H8 (BioGRID) [PMID 33961781]; ZC3HAV1 (BioGRID) [PMID 29395067, 33961781]; ZCCHC3 (BioGRID) [PMID 33961781]; ZCRB1 (BioGRID) [PMID 33961781]; ZKSCAN8 (BioGRID) [PMID 33961781]; ZNF16 (BioGRID) [PMID 33961781]; ZNF184 (BioGRID) [PMID 33961781]; ZNF330 (BioGRID) [PMID 34079125]; ZNF346 (BioGRID) [PMID 33961781]; ZNF354A (BioGRID) [PMID 33961781]; ZNF48 (BioGRID) [PMID 33961781].
RSL1D1 interacts with ZNF483 (BioGRID) [PMID 33961781]; ZNF512 (BioGRID) [PMID 33961781]; ZNF574 (BioGRID) [PMID 33961781]; ZNF668 (BioGRID) [PMID 33961781]; ZNF689 (BioGRID) [PMID 33961781]; ZNF771 (BioGRID) [PMID 33961781]; ZNF845 (BioGRID) [PMID 33961781]; ZRANB1 (BioGRID) [PMID 35944360]; ZSCAN25 (BioGRID) [PMID 33961781].
RSL1D1 is in a complex with ACTA2 (CORUM) [PMID 12777385]; ACTG2 (CORUM) [PMID 12777385]; BRIX1 (CORUM) [PMID 12777385]; CDK11B (CORUM) [PMID 11960984]; DDX21 (CORUM) [PMID 12777385]; DHX15 (CORUM) [PMID 11960984]; DHX9 (CORUM) [PMID 12777385]; EBNA1BP2 (CORUM) [PMID 12777385]; EEF1A1 (CORUM) [PMID 12777385]; EEF2 (CORUM) [PMID 12777385]; FBL (CORUM) [PMID 12777385]; GAS8 (CORUM) [PMID 11960984]; GNL3 (CORUM) [PMID 12777385]; H1-10 (CORUM) [PMID 12777385]; H1-3 (CORUM) [PMID 12777385]; H2BC14 (CORUM) [PMID 12777385]; HNRNPA1 (CORUM) [PMID 12777385]; HNRNPM (CORUM) [PMID 12777385]; HNRNPU (CORUM) [PMID 12777385]; IGF2BP1 (CORUM) [PMID 12777385]; ILF2 (CORUM) [PMID 12777385]; ILF3 (CORUM) [PMID 12777385]; LUC7L2 (CORUM) [PMID 12777385]; LYAR (CORUM) [PMID 12777385]; MND1 (CORUM) [PMID 11960984].
RSL1D1 is in a complex with MYBBP1A (CORUM) [PMID 12777385]; NAP1L1 (CORUM) [PMID 12777385]; NCL (CORUM) [PMID 12777385]; NOLC1 (CORUM) [PMID 12777385]; NOP56 (CORUM) [PMID 12777385]; NOP58 (CORUM) [PMID 12777385]; NPM1 (CORUM) [PMID 12777385]; PIN4 (CORUM) [PMID 11960984]; PWP1 (CORUM) [PMID 12777385]; RBM28 (CORUM) [PMID 11960984, 12777385]; RPL10 (CORUM) [PMID 11960984, 12777385]; RPL10A (CORUM) [PMID 11960984, 12777385]; RPL11 (CORUM) [PMID 12777385]; RPL12 (CORUM) [PMID 12777385]; RPL13 (CORUM) [PMID 12777385]; RPL13A (CORUM) [PMID 12777385]; RPL14 (CORUM) [PMID 12777385]; RPL15 (CORUM) [PMID 12777385]; RPL17 (CORUM) [PMID 12777385]; RPL18 (CORUM) [PMID 12777385]; RPL18A (CORUM) [PMID 12777385]; RPL19 (CORUM) [PMID 12777385]; RPL21 (CORUM) [PMID 12777385]; RPL22 (CORUM) [PMID 12777385]; RPL23 (CORUM) [PMID 12777385].
RSL1D1 is in a complex with RPL23A (CORUM) [PMID 12777385]; RPL24 (CORUM) [PMID 12777385]; RPL26 (CORUM) [PMID 12777385]; RPL27 (CORUM) [PMID 12777385]; RPL27A (CORUM) [PMID 12777385]; RPL28 (CORUM) [PMID 12777385]; RPL29 (CORUM) [PMID 12777385]; RPL3 (CORUM) [PMID 12777385]; RPL30 (CORUM) [PMID 12777385]; RPL31 (CORUM) [PMID 12777385]; RPL32 (CORUM) [PMID 12777385]; RPL35 (CORUM) [PMID 12777385]; RPL35A (CORUM) [PMID 12777385]; RPL36 (CORUM) [PMID 12777385]; RPL36A (CORUM) [PMID 12777385]; RPL37A (CORUM) [PMID 12777385]; RPL39 (CORUM) [PMID 12777385]; RPL4 (CORUM) [PMID 12777385]; RPL5 (CORUM) [PMID 12777385]; RPL6 (CORUM) [PMID 12777385]; RPL7 (CORUM) [PMID 12777385]; RPL7A (CORUM) [PMID 12777385]; RPL8 (CORUM) [PMID 12777385]; RPL9 (CORUM) [PMID 12777385]; RPL9P7 (CORUM) [PMID 12777385].
RSL1D1 is in a complex with RPL9P8 (CORUM) [PMID 12777385]; RPLP0 (CORUM) [PMID 12777385]; RPLP1 (CORUM) [PMID 12777385]; RPLP2 (CORUM) [PMID 12777385]; RPS11 (CORUM) [PMID 12777385]; RPS12 (CORUM) [PMID 12777385]; RPS13 (CORUM) [PMID 12777385]; RPS14 (CORUM) [PMID 12777385]; RPS15 (CORUM) [PMID 12777385]; RPS15A (CORUM) [PMID 12777385]; RPS16 (CORUM) [PMID 12777385]; RPS17 (CORUM) [PMID 12777385]; RPS18 (CORUM) [PMID 12777385]; RPS2 (CORUM) [PMID 12777385]; RPS23 (CORUM) [PMID 12777385]; RPS24 (CORUM) [PMID 12777385]; RPS29 (CORUM) [PMID 12777385]; RPS3A (CORUM) [PMID 12777385]; RPS6 (CORUM) [PMID 12777385]; RPS7 (CORUM) [PMID 12777385]; RPS8 (CORUM) [PMID 12777385]; RPS9 (CORUM) [PMID 11960984, 12777385]; SCYL2 (CORUM) [PMID 12777385]; SLC25A5 (CORUM) [PMID 12777385]; SNU13 (CORUM) [PMID 12777385].
RSL1D1 is in a complex with SRP14 (CORUM) [PMID 12777385]; SRPK1 (CORUM) [PMID 12777385]; TCOF1 (CORUM) [PMID 12777385]; TOP1 (CORUM) [PMID 12777385]; TPX2 (CORUM) [PMID 11960984]; TUBA1A (CORUM) [PMID 12777385]; TUBA1B (CORUM) [PMID 11960984]; TUBB1 (CORUM) [PMID 12777385]; TUFM (CORUM) [PMID 12777385]; U2AF1 (CORUM) [PMID 12777385]; U2AF2 (CORUM) [PMID 12777385]; YBX1 (CORUM) [PMID 12777385].